GO term: 3'-5'-DNA exonuclease activity
Species: Candidozyma auris
Database: Gene Ontology annotations
Description: Catalysis of the sequential cleavage of mononucleotides from a free 3' terminus of a DNA molecule.
Identifier: GO:0008296
Synonyms: 3'-5' exodeoxyribonuclease activity; 3'-5'-exodeoxyribonuclease activity
Parent terms: is a 3'-5' exonuclease activity; is a DNA exonuclease activity, producing 5'-phosphomonoesters
Aspect: molecular function
Evidence codes: IEA electronic annotation

Genes annotated directly (1):
- B9J08_005411: enables, IEA
